Gene set: CHK1
Species: Homo sapiens
Database: Harmonizome dataset Kinase Library Serine Threonine Kinome Atlas
Description: checkpoint kinase 1. The protein encoded by this gene belongs to the Ser/Thr protein kinase family. It is required for checkpoint mediated cell cycle arrest in response to DNA damage or the presence of unreplicated DNA. This protein acts to integrate signals from ATM and ATR, two cell cycle proteins involved in DNA damage responses, that also associate with chromatin in meiotic prophase I. Phosphorylation of CDC25A protein phosphatase by this protein is required for cells to delay cell cycle progression in response to double-strand DNA breaks. Several alternatively spliced transcript variants have been found for this gene. [provided by RefSeq, Oct 2011] (NCBI Entrez Gene Database, 1111)
Set type: kinase
Association: substrate-kinase associations from high-thorughput phosphoproteomics data
Measurement: protein phosphorylation by PSPA

Genes (100):
LCK, MFF, ZNF462, HOMER3, TRIM33, E2F7, SEMA6B, ZFYVE9, AKAP12, AKAP10, PARP8, SBNO1, CBARP, MACF1, PRDM2, KDM5C, TTC4, ACOT12, TLK1, ANKRD34A, ARHGEF17, SLC20A2, SLC20A1, RPL27A, PLEC,
RBBP6, IQGAP3, TAF15, SHROOM3, PROX1, KCNQ1, UBE4B, SCEL, NADK, TNFRSF11A, NIN, MSH2, SASH3, ATP2B1, DOT1L, LSM14A, CLIP1, CERT1, MSX2, TVP23B, PHLPP2, RABEP1, PLEKHA5, NAV1, PDE4A,
NSRP1, DRD3, BUD13, JAKMIP2, JAKMIP1, DHX15, SNTA1, TESPA1, TRAPPC10, C4orf54, RSBN1, LYL1, TIPE2, ZNF84, SORBS2, SHANK2, SAMSN1, DPH7, NCOA7, XIRP1, HERC4, PTPN22, CEP112, DST, ARHGAP23,
ZBTB35, PARD3B, DMWD, PXK, PPIP5K2, GIT1, MED1, R3HDM1, ALDH1A3, MAFF, PPP4R4, PFAS, CDC25B, CDC25C, TFAP2A, AGO2, PPFIBP1, CTNND2, HECW2, PIK3R5, KCNH2, PRKAR1B, PTPN7, UBR4, MAP3K3
